# integrin alphaE-beta7 complex

Organism: Bos taurus
Source: Gene Ontology annotations
Aspect: cellular component
Evidence codes: IEA electronic annotation

An integrin complex that comprises one alphaE subunit and one beta7 subunit.

Genes annotated directly (2):
- ITGB7 (integrin subunit beta 7): part of, IEA
- ITGAE (integrin subunit alpha E): part of, IEA

Identifier: GO:0034691
Parent terms: is a integrin complex
